# anterograde dendritic transport of messenger ribonucleoprotein complex

Organism: Homo sapiens
Source: Gene Ontology annotations
Aspect: biological process
Evidence codes: IBA biological aspect of ancestor; IEA electronic annotation

The directed movement of a messenger ribonucleoprotein complex along microtubules in nerve cell dendrites towards the postsynapse.

Genes annotated directly (3):
- STAU2 (staufen double-stranded RNA binding protein 2): involved in, IBA; IEA
- STAU1 (staufen double-stranded RNA binding protein 1): involved in, IBA
- KIF5C (kinesin family member 5C): involved in, IEA

Identifier: GO:0098964
Synonyms: anterograde dendritic transport of mRNA RNP complex
Parent terms: is a anterograde dendritic transport
